Organism: Escherichia coli K-12
Source: Gene Ontology annotations
Aspect: biological process
Evidence codes: IBA biological aspect of ancestor; IDA direct assay; IEA electronic annotation; IMP mutant phenotype

Genes annotated directly (5):
- fieF (Zn(2(+))/Fe(2(+))/Cd(2(+)) exporter): involved in, IEA
- zitB (Zn(2(+))/Cd(2(+))/Ni(2(+))/Cu(2(+)) exporter): acts upstream of or within, IMP PMID:11443104 | involved in, IEA
- zntA (Zn(2(+))/Cd(2(+))/Pb(2(+)) exporting P-type ATPase): acts upstream of or within, IMP PMID:9405611
- znuA (Zn(2(+)) ABC transporter periplasmic binding protein): acts upstream of or within, IDA PMID:9680209 | involved in, IEA; IBA
- zupT (divalent metal ion transporter ZupT): involved in, IMP PMID:11790762

Further genes annotated to more specific terms (4):
- pitA (metal phosphate:H(+) symporter PitA)
- zntB (Zn(2(+)):H(+) symporter)
- znuB (Zn(2(+)) ABC transporter membrane subunit)
- znuC (Zn(2(+)) ABC transporter ATP binding subunit)

GO term: zinc ion transport
The directed movement of zinc (Zn II) ions into, out of or within a cell, or between cells, by means of some agent such as a transporter or pore.
Identifier: GO:0006829
Synonyms: zinc II ion transport; zinc transport
Parent terms: is a transition metal ion transport
Child terms with annotated genes: zinc ion transmembrane transport (9)
